GO term: pyruvate kinase activity
Species: Aspergillus nidulans FGSC A4
Database: Gene Ontology annotations
Description: Catalysis of the reaction: ADP + H+ + phosphoenolpyruvate = ATP + pyruvate.
Identifier: GO:0004743
Parent terms: is a phosphotransferase activity, alcohol group as acceptor
Aspect: molecular function
Evidence codes: IBA biological aspect of ancestor; IEA electronic annotation

Genes annotated directly (1):
- pkiA: enables, IBA; IEA
